Gene list: peroxisomal matrix
Species: Homo sapiens
Database: Harmonizome dataset COMPARTMENTS Curated Protein Localization Evidence Scores
Description: The volume contained within the membranes of a peroxisome; in many cells the matrix contains a crystalloid core largely composed of urate oxidase. (Gene Ontology, GO_0005782)
Set type: cellular component
Association: protein-cellular component associations by integrating evidence from manual literature curation
Measurement: association by literature curation

Genes (35):
AGXT, PRDX5, ABCD3, ACOT8, PEX5, PEX7, POMC, ECI2, CRAT, CROT, SCP2, FABP1, IDH1, GRHPR, FAR2, FAR1, DAO, CAT, BAAT, PHYH, AGPS, MLYCD, HSD17B4, ACOX2, ACOX3,
ACOX1, ACAA1, GNPAT, PAOX, AMACR, HACL1, HAO1, LONP2, IDE, PRDX1
